# cellular response to zinc ion

Organism: Homo sapiens
Source: Harmonizome dataset GO Biological Process Annotations 2015
Set type: biological process

Any process that results in a change in state or activity of a cell (in terms of movement, secretion, enzyme production, gene expression, etc.) as a result of a zinc ion stimulus. (Gene Ontology, GO_0071294)

Genes (13):
- CREB1 (cAMP responsive element binding protein 1)
- MT1E (metallothionein 1E)
- HVCN1 (hydrogen voltage gated channel 1)
- MT1G (metallothionein 1G)
- MT1X (metallothionein 1X)
- MT1B (metallothionein 1B)
- MT1A (metallothionein 1A)
- KCNK3 (potassium two pore domain channel subfamily K member 3)
- MT1H (metallothionein 1H)
- TSPO (translocator protein)
- MT1M (metallothionein 1M)
- MT1F (metallothionein 1F)
- MT2A (metallothionein 2A)

Link: http://amigo.geneontology.org/amigo/term/GO:0071294
